alpha-linolenic (omega3) and linoleic (omega6) acid metabolism
Homo sapiens, Harmonizome dataset Reactome Pathways 2024

Link: https://reactome.org/PathwayBrowser/#/R-HSA-2046104
Set type: pathway
Association: protein-pathway associations from curated pathways
Measurement: association by literature curation

Genes (13):
- FADS1 (fatty acid desaturase 1)
- ACOX1 (acyl-CoA oxidase 1)
- ELOVL1 (ELOVL fatty acid elongase 1)
- ELOVL5 (ELOVL fatty acid elongase 5)
- ELOVL2 (ELOVL fatty acid elongase 2)
- SCP2 (sterol carrier protein 2)
- ACAA1 (acetyl-CoA acyltransferase 1)
- ABCD1 (ATP binding cassette subfamily D member 1)
- FADS2 (fatty acid desaturase 2)
- HSD17B4 (hydroxysteroid 17-beta dehydrogenase 4)
- ELOVL3 (ELOVL fatty acid elongase 3)
- ACOT8 (acyl-CoA thioesterase 8)
- ACSL1 (acyl-CoA synthetase long chain family member 1)
